Organism: Homo sapiens
Source: Enrichr library Rummagene signatures
Set type: gene sets mined from supplementary tables of open-access papers
Resource: https://rummagene.com/

Labelled down (187):
ZBTB17 MME PREX1 KRT18 HLA-DMA DSP PGR EPB41L2 FMN1 DYNC2H1 CNP RPS6KA3 TWIST2 PAK1 TJP1 TWIST1 CTNND2 IQGAP2 TP53BP1 EXPH5 NDUFC1 EPS8 WDR35 STING1 FBXO22
NCOR2 PLA2G4A MMP7 HOMER1 NCOA6 RHPN2 KDM2B IFT74 CHD3 CHD4 MACROH2A2 TBX3 KDM5C SEC31A SYNE1 VPS18 VPS41 DDB2 ENDOG TCTN3 EFCAB7 RNASEL TTC21B IFT46 TCTN2
WDR19 PRKAA1 CDC16 PLCB1 ULK3 NDUFC2-KCTD14 RGL1 AFDN SMAD2 IFT122 ANAPC4 PIK3C2A ETV6 IFT80 IFT52 ACSL5 BBS7 BBS4 KCNQ1 GAB1 FBXL17 NPHP4 DCAKD USP6NL AP3B2
IRS1 RHPN2P1 ATP2B1 COL3A1 BRIX1 RPL3 CDC23 TTF1 RFX7 SPTBN1 IFT43 AKAP12 CSNK1G1 FBN1 KATNB1 ALG14 SNAP23 FZD3 RPL29 CEP83 IFT57 GNA14 H6PD ROR2 NDUFC2
MYO1E ARNT2 TBC1D4 NCBP1 DYNC2LI1 SORBS2 GAPDH CTNNA2 IFT88 KDM5A TTC8 GPS1 ABI2 BBIP1 COPS3 GATA2 CLASP1 STXBP4 VPS39 ATP1B2 VPS16 IFT22 BCR COASY CETN2
TSC2 ITGB4 CSNK1A1 GAB4 INPP5E NFIX TBX2 RPL24 LCA5 ATM TMEM231 TM7SF3 ANAPC2 TLR3 KMT2C PHLDA1 GNG12 BBS1 DGCR2 IFT140 SSH1 CSNK1G3 SYNE2 NME7 EI24
CSNK1G2 SRCAP EEA1 SLC1A5 RPL19 GAB2 BCL2L15 DCTD PROX1 DYNC2I1 CELSR1 TRAF3IP2 SCRIB ARHGAP32 MSX1 MT-ND4 MAML3 IFT81 IFT54 BBS9 BBS2 MBP IFT38 BBS5 NUMA1
FAS IFT172 PAK4 PML SGSM3 MARK1 EIF4G3 CTNND1 PTRH2 BCL2L13 NFATC2 CCAR2

Gene list: PMC7981264-NIHMS1666748-supplement-1666748 Supp Data11.xlsx-Terms With Genes Dn Grade UCEC-Symbol
Study: PMC7981264
